Organism: Canis lupus familiaris
Source: Gene Ontology annotations
Aspect: molecular function
Evidence codes: IEA electronic annotation

Genes annotated directly: enables, IEA (4):
- METAP1D
- METAP2
- ACTMAP (actin maturation protease)
- METAP1

GO term: initiator methionyl aminopeptidase activity
Catalysis of the release of N-terminal initiator methionine from peptides.
Identifier: GO:0004239
Parent terms: is a aminopeptidase activity
